CTD Gene-Disease Associations
Organism: Homo sapiens
Source: Harmonizome
Disease-gene interactions from manually curated literature

MUSCULAR DYSTROPHY, LIMB-GIRDLE, TYPE 1H: LGMD1H
MYOPATHY, CENTRONUCLEAR, 2: BIN1
Rhinitis, Allergic: IL13, FOXJ1
Major Depressive Disorder 1: MDD1
Corneal Dystrophies, Hereditary: VSX1
Folate Malabsorption, Hereditary: SLC46A1
Asthma, Nasal Polyps, And Aspirin Intolerance: PTGER2, TBX21
Nasal Obstruction: NPY, IL5, IL4
  Reduced ability to pass air through the nasal cavity often leading to mouth breathing. (Human Phenotype Ontology, HP_0001742)
Malabsorption Syndromes: SLC46A1
Mild Cognitive Impairment: APP
  disease cluster belonging to disease group neurological (Genetic Association Database)
Pupil Disorders: APP
Peptic Ulcer Hemorrhage: AGT, CYP2C9
Osteogenesis imperfecta, type 7: CRTAP
Keratosis palmoplantaris striata 1: KRT1, DSG1
Brachydactyly with hypertension: PDE3A
Limb-Girdle Muscular Dystrophy, Type 1G: HNRNPDL
SPEECH-LANGUAGE DISORDER 1: FOXP2
Chromosome Disorders: POT1
Polyostotic osteolytic dysplasia, hereditary expansile: TNFRSF11A
Dentinogenesis Imperfecta: DSPP
  OMIM mapping confirmed by DO. [SN]. (Human Disease Ontology, DOID_4154)
Microphthalmia, syndromic 1: NAA10
Megacystis microcolon intestinal hypoperistalsis syndrome: ACTG2
  Megacystis microcolon intestinal hypoperistalsis syndrome (MMIHS) is a rare congenital disease characterized by massive abdominal distension caused by a largely dilated non-obstructed urinary bladder, microcolon and decreased or absent intestinal peristalsis. (Orphanet Rare Disease Ontology, Orphanet_2241)
Osteolysis hereditary multicentric: MMP2
Sinonasal undifferentiated carcinoma: MAML3, PAX3
Cardiomyopathy, Dilated, 1y: TPM1
Hyaloideoretinal degeneration of Wagner: COL2A1, VCAN
Chromosome 2q37 deletion syndrome: HDAC4, HDLBP, PASK, FARP2
Ehlers-Danlos syndrome type 3: TNXB, COL3A1
  Ehlers-Danlos syndrome, hypermobility type (HT-EDS) is the most frequent form of EDS (see this term), a group of hereditary connective tissue diseases, and is characterized by joint hyperlaxity, mild skin hyperextensibility, tissue fragility and extra-musculoskeletal manifestations. (Orphanet Rare Disease Ontology, Orphanet_285)
Osteogenesis Imperfecta, Type IX: PPIB
Dermatitis, Atopic, 7: ATOD7
